Organism: Candida albicans SC5314
Source: Candida Genome Database phenotype annotations

Genes whose perturbation gives this phenotype (2):
- ADR1 (DNA-binding transcription factor): null, homozygous diploid, classical genetics PMID:19700635
- CAT8 (DNA-binding transcription factor): null, homozygous diploid, classical genetics PMID:19700635

Phenotype: utilization of carbon source: normal (linoleic acid)
Parent terms: is a utilization of carbon source: normal
